# tyrosyl-DNA phosphodiesterase activity

Organism: Xenopus laevis
Source: Gene Ontology annotations
Aspect: molecular function
Evidence codes: IEA electronic annotation

Catalysis of the hydrolysis of phosphotyrosyl groups formed as covalent intermediates (in DNA backbone breakage) between a DNA topoisomerase and DNA.

Genes annotated directly (1):
- tdp2.S (tyrosyl-DNA phosphodiesterase 2 S homeolog): enables, IEA

Identifier: GO:0070259
Parent terms: is a phosphoric diester hydrolase activity; is a catalytic activity, acting on DNA
Child terms with annotated genes: 5'-tyrosyl-DNA phosphodiesterase activity (1)
